Organism: Homo sapiens
Source: Harmonizome dataset DepMap CRISPR Gene Dependency
Set type: cell line
Association: gene-cell line associations by sensitivity of cell line to gene knockdown
Measurement: relative cell proliferation

Genes (2018):
EPB41L3, ADAMDEC1, HDX, MOCOS, ATP13A5, ARNT2, DCT, ABHD17C, DNAJC27, MTMR1, PRCP, ARLN, WFS1, ABTB1, ADCY1, LRRC17, EHD3, SLC44A1, SOX21, PKD2, ADAMTS17, MYBPH, RPGRIP1L, GPR180, GH1,
ADAMTS19, PNLDC1, KEL, OPTN, PIH1D2, KLRF1, RPS6KA2, KIF1C, CDH3, MAN2B2, UBE2D1, REM2, LDHC, CDKN2C, PFN4, TRMT9B, DGKH, DHCR24, ZFHX3, SYNPR, TTC9B, ZNF519, SFMBT1, C14orf180, PTPN14,
MLPH, COL4A4, RASSF5, SCRT2, GBX1, BRINP2, LRBA, FAM163B, ZBTB46, EMX2, PURB, TSHZ1, CAPN12, IRGQ, PCDHB1, ENPP1, HS6ST2, CTSE, SDHAF3, PKP4, CLEC11A, PLXNC1, ZAR1L, EBF2, NIPAL4,
ACOT9, RBM20, FHIP1B, DSCAML1, NEK11, SLC18A3, WSCD1, GPR50, NPHP3, TAP2, DCAF4L1, IL19, ST8SIA4, EPHA2, DNAJC6, KIF17, CHRNA3, TENM1, MID1IP1, NRROS, PCDHGA10, CHRNE, PTPRR, ACVR2B, LMO1,
PAPPA2, CDH13, ADD2, C1QL3, EGF, ORMDL2, ACSF3, COL25A1, TIGD2, TNK1, L1TD1, SLC25A12, TSPAN12, FAM170B, NELL1, NES, GNA15, TMEM229A, NUAK2, SHCBP1L, CAMSAP3, ADRA2A, ARFIP1, CDR2L, NPFFR1,
KIF1A, RGS17, LTBR, S1PR5, KLHL36, APMAP, CELA3B, AMPD3, DUSP14, TRIM63, CCDC85A, MAGI3, SLC35H1, ASGR1, SOX11, PIGG, GALR1, ANKRD34B, QSOX2, PRMT8, FBXO17, DEGS2, NPBWR2, TBC1D4, SPATS2,
PHETA1, CYP2A6, CDK5R2, CDHR1, IL10, LIPE, CIMIP2C, CYTH3, ASB11, GALNT10, PDXP, CCN2, EDNRB, PCK2, NUDT5, WNT3, ATP4A, TAS2R8, RBP1, SCN5A, COL27A1, COMP, SMIM10, TMEM102, RTP4,
MAST3, LRP11, ABHD14B, DENND5A, IL20, VAV2, CLK3, TMC3, WEE2, TCF24, KCNG2, RELL1, MFAP3L, RCSD1, LRRC4, THRB, ERICH6, PTH2R, ATP10A, ATP11A, CYB5D1, P3H2, POMGNT2, DPT, ETNK2,
RB1, NOX3, KLHDC9, MAMLD1, INTU, TENT5A, UNG, IL12RB1, SOX14, IRX4, LKAAEAR1, ARHGAP15, SIGLEC15, NCOA2, ENOSF1, NPC2, ST6GALNAC5, PKHD1L1, KCTD8, TNNI3K, SIX6, ACOT7, CLSTN3, PDZRN3, GRIN2D,
CACNA2D1, MESP2, VWCE, SSX7, CHKB, HNRNPH2, CD5L, HUS1B, ADORA1, TTLL9, MAP1S, SERPINH1, KCNC3, HOXD12, USP11, LCOR, TNNI1, OTUD1, EXD2, TIMP3, INSRR, HOXB4, STAU2, CD164, CPEB3,
PFN3, NPR1, SIRPB2, PCDH10, ZIC3, CHD5, CENPV, PRSS12, ILKAP, EML3, TRIM22, ASCL1, ADAM12, MIXL1, PTCHD1, PCDHGA12, ACOX2, MRFAP1L1, DTX1, TBC1D26, ZSWIM5, NEK8, SIDT1, MID1, ABCB8,
BHLHA9, EPHB2, ACRV1, CDKN2B, SYNGR3, MAPK13, SOX30, HELZ2, DUSP5, QTGAL, OSGIN1, GMDS, GAL3ST2, RBMXL3, GRM5, CFAP107, ATP10B, DCHS1, SCYL3, TCEA2, KCNQ1, MSANTD2, EZR, RIPOR1, KCNJ14,
PLXNB3, PYGB, LBX1, CCDC117, TRIM31, DCPH1, CCDC160, NBEA, ZNF575, PIM1, HIP1R, ANTKMT, METTL26, ZFP36, DUSP7, RPTN, MCOLN2, NECTIN4, ITPR3, DAAM1, PRR23A, CRYBA2, NKAIN2, PLS1, ASCL2,
USP27X, FLT4, DRP2, RIIAD1, KRT36, TOR4A, TLCD2, ARHGEF10L, POU4F1, VWA5B2, LAMP1, TRIM62, CHDH, PML, KNSTRN, GAPDHS, WNT4, GRIN1, B3GAT1, FCRLB, MMP15, KRT7, ABCB9, FAM174B, MMUT,
SDK2, WNK4, NTRK3, NIBAN3, SLC22A3, BEND5, C11orf24, SMO, MYOF, PZP, TGM2, LRRC26, ARHGAP24, ARL11, CHPF, TXLNG, MYO16, PPP5C, HOXA6, SHB, FBXO9, FATE1, ZFR2, ANKRD28, FTCD,
IGDCC4, LIAT1, KLF15, FLG, GJC2, GMPR, CD99L2, LRRN2, ARMCX5, ADAP1, GOLM1, RNF216, CANT1, GABRE, ARSF, SP9, LPAR5, EPM2AIP1, MYOD1, EFEMP2, CPNE5, MRC2, EML5, ARHGAP39, FOXE3,
PLXND1, VANGL2, ANO9, CAPNS1, UNC13B, SGSH, RNF223, OBSCN, NOL4L, DNAAF1, RBAK, TRIM25, ASIC1, C8orf48, GSX1, GDPD5, MAN1C1, HS3ST1, NPHP4, H1-8, FAM110C, PCDHGC3, ESD, FGF20, RHCE,
TMEM178A, PTGIR, HAND2, SLC38A8, NXPE2, HNRNPDL, TSGA10, SLC25A29, HOXB7, FMNL1, RAP1GAP2, MKRN3, NGFR, RAP2A, HOXC9, XIRP1, CLK4, MAGED1, ADAM19, GPR12, PCDHGB6, KANK1, COLGALT2, AP3B2, COTL1,
ISLR2, ZYG11A, EMILIN1, MON1B, GTPBP3, TACR3, FKBP10, EML1, C22orf39, TMEM9B, APOA4, TTC9, CPNE4, OLIG3, AGPAT1, H4C4, AK8, NYX, OPTC, SLC45A4, DNM3, EVI5, DDO, GDPD3, ZNF786,
PSKH2, FAT1, ADAM2, SORL1, NADK, SCHIP1, IL17RB, EPCAM, NUDT6, TK1, TMEM108, HOXA5, SYNDIG1, GLIPR1L2, PIK3C2B, CARMIL2, HLA-DQB2, APOA1, MIB2, HPD, LRIG1, CCDC40, TMIGD2, SRCIN1, TAS2R41,
RARB, CXCL6, ATP6V0A4, PALD1, C19orf73, MYCN, RALB, CD163, TMPRSS6, COX6B2, PRMT2, SLC25A14, ADPGK, NANOS1, DHX34, MPZ, TENT4A, CNBD1, WFDC1, STAM, CDK18, RTN4RL1, NAGS, ENDOV, BHLHE22,
SLC13A1, CNTNAP1, SOCS4, MAPK12, CCHCR1, TDRD6, FAM20C, SIGIRR, NEFH, NKAIN4, SERTAD1, TGFB1, DOC2A, ABHD16B, COL16A1, TJP2, PEAR1, CNNM3, PKDREJ, HOXC13, HOXC11, DBX2, LINGO2, WNT6, NTN1,
PHACTR4, MMP9, KCNG3, CTHRC1, MAPK11, DST, FGD1, PPM1N, YOD1, TESK1, FAT4, LRRTM2, SLC25A2, POU3F3, ASAP2, SYNGR4, FOXJ1, TCF15, COL7A1, ERBB4, BOLA1, NME8, CACNA1D, GABRD, SALL1,
ZNF778, ATM, GBX2, HLA-G, SEMA4F, RNF152, MN1, DNAH9, GPR150, NHSL1, GPR62, SGTB, DCAF8, FAM171A1, RNF141, SOCS2, ANOS1, IL6R, NR1H3, F2RL2, AVPR1B, TMEM158, TIAM1, DUS1L, SLC2A5,
FANK1, CFI, SLC22A16, BOC, DEAF1, NPAS3, CLDN20, FUNDC2, FGFBP2, FRMD7, FRY, SBSPON, DIRAS3, SLC9A2, PRKX, MAP7D2, C1QL4, SLC24A3, PRKCD, CEACAM6, TSLIG2, TENM3, SOSTDC1, KLHDC8A, PRDM1,
BTN1A1, CARD9, BDNF, NOSIP, B3GALT5, WRAP73, MORC3, SEMA4A, RRH, INPP5F, TMEM187, TEKT1, MYOM1, SCARF1, ANGPTL1, SPATA2L, GPC6, CCNO, ADGRG3, UGGT1, MLYCD, DUSP12, RTL8B, ADH1B, IGSF9B,
C2CD2, ZFAND2B, ANK3, LRSAM1, C3orf80, FAM47C, ARRB1, PBDC1, CNR1, IQCN, BMP10, C1QTNF2, EXOC3L4, OTUD7A, HSPA6, H4C16, SLITRK5, ADRB3, SOCS1, TMEM132E, SLC33A2, TC2N, NOD2, SULF2, GOLGA3,
BNIPL, CACNA1B, TRIM72, MTO1, TARS3, KCNK9, MAST2, SLC45A3, PGAP6, C5, SCAMP4, ATXN2, PFKFB2, NDNF, ESPNL, SPTBN4, NEO1, PADI2, PIGR, SMOC2, KDM7A, BRMS1L, MC3R, APBB1IP, FZD7,
MB21D2, ANGPTL3, ZFAND3, LIMCH1, OXT, CBLL2, RGSL1, H3C6, DIXDC1, KLK3, SNX21, TXLNB, LRIG2, TRABD, PROM2, LONRF3, RASA3, IFT70A, ADCY7, CBLN4, TAMALIN, ATPSCKMT, NPC1L1, ABCA3, ASB18,
AADAT, LMO7, CALB2, KIR2DL3, ATCAY, GDF7, ZXDC, CADM4, TMPRSS3, POMC, TGFBR3L, TRDMT1, ANKRD1, PTPRB, TFF2, CDC42EP4, NDUFS6, CHGA, MINAR1, SPINK6, KCNH5, SLC30A2, PHLDA3, ELOVL7, LCK,
MROH2B, KIR3DL1, FES, TNFSF15, SLC30A3, TCF23, BICRAL, REPIN1, VASP, RPEL1, MAB21L2, LRP4, AQP3, TTC22, STK25, MAP3K10, MAPKAPK2, CBLN2, HSPB9, ACER3, TCTN2, PLOD3, ANK1, RIMBP2, MOS,
TANC1, SCUBE1, SOHLH2, CPXM1, PPP1R36, CSRNP1, CHSY1, CCDC8, KRTAP16-1, MECR, AK3, TACSTD2, PTGR2, FAM43A, ALDH7A1, ZNF385B, DMRTA2, CDKN2A, KLHL32, SFRP4, PTGFRN, RCN3, CACNG4, SCRG1, P3H4,
PCED1B, MCAT, NOL3, MAF, BRICD5, IRX2, RTBDN, MYCL, SLC43A3, ROM1, RNF175, HPGDS, TMBIM1, GPRC5A, HLA-DRB5, PCGF1, TOR3A, EPAS1, POU3F4, TGFBI, RBM15B, GRIK3, GJB3, IL17D, CCDC85C,
MBLAC2, AFF4, PDSS2, BAG4, ZNF668, HOATZ, DOK6, HIC2, SV2B, C1RL, GATA2, ADAP2, DUSP22, CNNM2, PCDHAC1, EXPH5, IGSF22, CNTNAP2, ANKRD34A, APOD, RASL11B, CDH12, LOXHD1, DNAH1, AVPR1A,
DPP7, USP43, AKAP9, NT5DC3, SLC66A3, TMCC3, CAMK2N1, SYTL4, PRR23C, SLC35B4, TBX20, MYOG, SLC35A1, SEZ6L, HES5, RGS9BP, WDR35, FAM186B, RAP2B, TRIM47, ADAM33, NEUROD6, ENTREP1, TBC1D1, ZDHHC18,
DUSP23, PROB1, SLA2, RANBP9, POM121L2, UGT1A9, GLG1, CAGE1, FREM2, EFNA3, TREML4, ZNF507, ERMARD, ZMYND19, ZNF584, DLEC1, PPFIA2, NFASC, SLC16A5, NPAP1, GPR78, FN1, HSPG2, CACFD1, ZBTB43,
RAB27B, PGBD1, RYR3, DNAAF5, ANO7, PHLDA1, ADGRL4, NUDT17, NSMF, GTF2IRD1, EMX1, TTC29, ADGRB2, DLK1, WSCD2, CYP8B1, SS18L1, EBF4, NIN, SLC44A4, RAB33B, ZC3H4, WDR6, CD55, SMCO2,
ABCB4, DDB2, C2orf68, CPN1, MTTP, FSCN2, BARHL1, PTGER2, MCM9, ZFYVE9, LRRC8A, SURF2, NAA38, MICU3, GPC5, SLC26A4, CACNA1I, NPHS1, AOPEP, ASB2, CYB5R1, SERPINA10, ENPP4, C1QTNF7, CD14,
SPIN4, GAD2, MYO1G, PHOX2B, AFF1, GPR143, FUZ, ZSCAN22, ARL4D, PHOX2A, RPRM, POSTN, SEMA3F, WDR27, ITGB7, NAIF1, CRACR2A, GRK7, GPR176, SLC15A4, TET3, CELSR1, CDH24, TFAP2E, ZFYVE28,
KIAA1549L, FAM241A, WHAMM, CIMAP1A, SUCLA2, DLX2, KRTAP19-2, CTXN1, ELANE, MIER1, GPR17, PRPF40B, EPHB6, FAM151B, TRPC7, TNK2, ZNF438, ZDHHC3, PCBD2, ELOVL3, ELAPOR1, ZBTB5, MRGPRG, MSX2, SPECC1L,
ITGB4, DBNDD2, TAFA3, SLC25A41, RANGRF, GCK, FAM131B, THBS1, NKX6-2, SCRN2, FRAT1, CTNND2, SMDT1, ABCD4, CHRNA2, TNN, SUSD5, KIAA0319L, AKAP8, LCN15, FNDC1, TAF9, NCR3, CHRNA5, NOTCH1,
CD5, LY6E, GDF1, RADX, AKAP8L, C17orf107, COL4A2, RILP, CMSS1, ARFGEF2, SYT6, ADAMTS3, COL6A6, CIDEB, SCARB1, SLC4A1AP, COL11A1, STARD10, TAS2R9, ROBO2, ATP2B2, PI16, FOXL2, GRIN2C, ADGRA1,
CYTH1, JUND, BEX1, COL18A1, ANTXRL, ANKRD9, SCARF2, HHIPL2, BRPF3, TMEM59, SACK1D, SEMA3G, TIGD5, MYO1H, HSPB1, SCO2, RILPL2, UBE2QL1, CACNA2D3, TTC21A, SLC36A1, ADGRL2, CIMAP1D, GAL3ST1, ASB6,
HHIPL1, B3GNT9, ECH1, TOGARAM2, EPHB3, WFIKKN1, RNF17, APBA1, HES7, FAM216B, EDNRA, TMEM260, CALCRL, GPR149, SGPL1, DMAC1, RAD51AP2, KLHL42, ARMC10, RHOBTB2, MMP3, DUSP29, SFT2D3, NR2C1, CELF6,
MDGA1, GATA5, ZNF646, KRTAP10-10, CAMK2A, HECW1, YBX3, POMT1, KCNK13, FBXO27, NLRP13, SIPA1L3, ATG10, HOXD13, MANSC4, SYNPO2, PXDC1, RFX3, PLK3, FCGR2A, PIK3CG, TNFRSF18, PRKCE, NCCRP1, MYO7A,
TNIP3, AQP12B, KIR2DL1, HAPLN4, ARSA, PHPT1, CYP2U1, HDAC5, ESYT2, TXLNA, TRIM71, SNTB1, GGT7, PACSIN1, TMCC2, HBZ, SH2D4B, ABCA10, IREB2, PARP12, CCBE1, LDOC1, SHISA4, CSNK1G3, GZF1,
SDHAF1, CNPPD1, IGFBP3, TGOLN2, JADE3, OBSL1, UBN1, COL5A1, SPTBN1, BRI3BP, RAVER1, CAVIN2, ZNF517, ZFR, RABAC1, IL10RB, WNT5A, NCR3LG1, MVB12A, ATAD2, KCNAB1, ATP2A3, PRRX2, GUF1, CHST12,
KCNB2, AP1G2, THEM5, GLI2, ERV3-1, TBX3, TAS1R3, EPB41, DBN1, MAP6D1, MXRA5, TMPRSS2, C1QTNF12, MIGA2, KLRG2, AARD, PPP1R16A, ZNF687, FOXM1, LIN37, CHAT, PDZD8, LRRK2, UBR1, CDH17,
PDZD7, ME3, GNAI1, H3C12, PNMA8B, SLC25A27, ZNF451, CABP4, SPEG, ZNRD2, HLA-B, ADAM11, ATP11B, SLC37A1, PPP1R3E, GJA5, FZD8, SLC4A11, MAP2K7, ZNF467, S100A3, NHLH1, ZDHHC9, SEL1L3, CDH26,
PLA2G2E, BHMT, MEX3B, SEC24B, CYB561D1, TDRKH, CRYAB, RNF208, B3GALT1, RBMXL2, SERINC2, DYNLT1, OSTM1, LMX1B, ZP4, PAG1, DNAH10, TRIM3, STEEP1, NUPR2, PPM1E, BRSK2, DENND6B, CFAP126, ANKRD6,
AASDHPPT, OLFM3, TMEM64, C3, CETN3, LIMD2, PREP, CFB, PUSL1, FZD9, PDE6D, H2AP, CCIN, HCRT, TRPV3, SRSF9, SAMD7, IGFBP2, STXBP1, NRP1, CD8A, GP5, FBLN2, EEF1AKMT3, PRKCQ,
OLFML2B, TBX19, B3GNT4, MAGEC2, ALDH16A1, CLDN3, OTP, MNMIP1, MTNR1B, JMY, PLCH2, C10orf53, SLC22A4, COL21A1, TGM6, MATN2, SERINC5, ZNF853, ZNF644, SPTAN1, POU4F2, IL12B, H2AC1, CHRNB3, PVR,
TTYH3, PLXNA1, TRPA1, SHKBP1, KRT31, TBX18, HIPK4, FLNC, MAPKAPK5, CNGA4, CLCN4, HDAC10, TTC39B, ATXN3L, DEFB123, CADM3, MYT1L, KCNJ9, PTH1R, MCCC2, CRABP1, LRRC30, SLC6A19, MCUR1, PCM1,
ASTN2, ADGRL1, SFMBT2, PCDHGA5, COX18, SEMA6B, MEIOC, ELOA2, METTL22, ZNF140, AOC1, MATN1, AFAP1L2, OTOP3, FZD5, HK3, GDI1, GDAP1L1, HNRNPA0, BANK1, PCDHGA11, LTB4R, ULK1, ADIPOQ, DLAT,
BBS2, SETD1B, COL24A1, POLI, CISD2, SSMEM1, MATN3, BORCS8, DDI1, NEUROG2, EXOC2, GPR155, PTK6, ALPP, ABCC4, EPS8L1, NTSR2, TRIM4, ATP13A1, MAP3K12, LDLRAD1, FCAMR, SSC5D, TTLL10, LACTB,
TPRN, CCDC120, PTPRD, FBXL18, CEBPD, MCTP2, NDUFS3, CILP, ANKS1A, NLRC4, SSH1, HSPA12A, HPCAL1, EN1, TMEM161A, TET2, SLC15A3, UPF3B, MAP3K6, RSPO1, ITGAX, SLC30A9, SPICE1, PDZD4, ST6GALNAC4,
ARRDC3, PKLR, TBC1D2B, RIN1, CHD6, RSPH9, PDE5A, CNTN6, ZNF84, TLNRD1, RPRD2, EPYC, CLCN3, INIP, CYP24A1, PITX1, BAZ1B, TMEM200B, ZNF573, FOSB, CACHD1, USF3, OTUD6B, CRELD2, CYP1B1,
TMEM239, ARHGAP26, SPOCK2, MTMR11, CASP7, EPB41L1, STRN3, KCNG4, LRCH3, KLHL11, ABRAXAS2, FAM120A, TIE1, KLF14, KIF3A, PKNOX1, MYLK, CCDC69, EPOR, DDX60L, PRDM16, RGS6, CPAP, BLVRB, GPR63,
EPM2A, SMG8, ZBP1, DKK3, PPCS, TMEM134, GSC, VSX1, GPATCH3, TMEM185B, DIP2A, MFSD2B, C8orf58, GRN, GMFG, SIX1, PLCB3, DECR1, IQSEC2, TMEM198, LIPT2, B3GNT1, RDH11, TMEM278, DOCK4,
FGFRL1, GSX2, MRO, B4GALT6, NSUN2, LMBR1, CYP2S1, MAML3, PMVK, TRIM46, MED13L, ITGAD, NLRP5, NCF4, TMOD4, TSSK6, RIPOR3, ITGA8, RRP1B, FADS6, SYTL3, MAG, CHADL, IBA57, INSIG2,
COMTD1, SEMA4B, FZD10, PLP1, ARHGEF17, TBC1D12, NLRP9, ARHGEF26, KCNA6, OBI1, MEST, ATP2B3, LY6G6C, DENND5B, GALNT8, ALAS2, TUT4, SOCS6, SOHLH1, KCNC4, FAAP20, CRACDL, CLEC2B, PLXDC2, HDHD3,
TSPAN32, CARD16, WDR20, LHX6, BRWD3, MYBPC3, TSC22D1, HS3ST6, GNL1, LCE3C, TOPAZ1, LYPD4, KCNK15, CMTM2, CLIP1, CHST3, MPO, LRRIQ3, TMEM81, RUBCN, C4orf51, SRRM5, MLLT1, PLEKHA6, RCOR2,
DDN, QRFPR, C2CD4B, VWA3B, DDX28, ZNF346, LHFPL4, POGZ, MYH10, PAPPA, ARL14, EEF1AKMT2, P2RY11, KIFBP, KIF7, COL4A1, PHYHIPL, PWWP3B, ALOX5, PCDHB10, ANKFY1, HSD17B8, BTBD6, UBE2O, SLCO1A2,
IL2, SHISA2, ARID1A, ZNF554, UGT1A7, ASH2L, TGM5, EFCC1, TMEM220, UPP1, LY96, ATG2B, PDK2, ODF4, PGLS, CPNE9, SNTA1, SPTA1, GIT2, HTRA4, NDUFAF5, MAP7D1, SCAF1, USP6, UNC5C,
FHOD1, SERPINE1, UNC79, OPN3, CEBPG, AVIL, SPTBN5, GAMT, CDC42SE1, NAAA, CSF3R, CIMAP1B, TBX2, DCAF8L1, BTC, DSC1, PRKG2, KLK4, CHMP1B, ASGR2, CCNL2, EGFL6, AGAP3, IQCF3, PLEKHA4,
CHMP4A, RFLNA, AKR1B10, MYCBP, TFR2, TMEM169, SP140L, TGFB3, ZNF750, NSDHL, ZC3H7B, INPP5B, CDC42BPB, ZFP36L2, PRCC, GALR3, FOXP2, FASTKD4, B4GALNT1, CCKBR, CPXCR1, CYP4X1, ABHD5, CPOX, MYO5C,
WNK3, TTC16, CUEDC1, CAMP, LSM14A, IGF1R, FAM219B, TRIM24, GADD45GIP1, MTAP, GATD1, C15orf62, LRRC4B, PMS1, WDR86, TRIM9, PPP1R1C, SP5, PI4K2A, ZBTB33, CP, C1QC, CCN5, IGFBPL1, ZBTB22,
GDE1, FMNL3, C1QTNF4, CLU, RBFOX1, D2HGDH, INPP4B, FASN, ZNF771, PM20D1, TDRD9, NSMAF, TSKU, FLRT2, ELF1, TMEM126B, HOXC12, PRDM13, NAF1, MRRF, IGFLR1, SYTL2, POLE4, IQCK, CAV3,
SYCN, ZNF16, PGRMC2, ARMCX6, SCLT1, NAPRT, CIPC, MYF5, BCAS3, RGS19, FAM234B, FBXL17, FBXO2, DCLK2, KLHL12, NAALADL1, PEX16, MYO1F, MAGEB5, KCNJ4, PWWP2A, WDR83OS, HAGHL, FBXO25, PRMT6,
PANX3, ARF6, NPM2, CLDN7, ACTR1B, HRK, INPPL1, MYG1, C8A, ALPG, NAV1, FOXE1, IRS2, DES, YTHDC2, HNRNPA2B1, CAPN15, KCNC1, IRS4, TENM4, P2RX5, CYP27B1, HSPA4L, EPHA8, SMUG1,
PCSK2, FMOD, SMAD6, ISG20, RINL, CLN8, VSIG4, NRXN1, TBX21, RHOF, AMOTL2, DNAJC15, IDI2, NYAP2, AGTPBP1, NFKBIE, GFRA2, HIGD2A, LPCAT4, DSTYK, ARHGAP31, MAGI1, H4C7, SLC16A11, TESC,
MMP2, PCDHB11, WWP1, ATAD3B, USP31, ADAMTSL3, ARMCX2, DBH, CXCL5, MBD3, PANX2, GTPBP8, GRM7, COL4A6, PLCB2, NID2, PPP1R12B, HEMK1, UNC45B, NRARP, TNKS, RGMB, CREB3, ZDHHC20, DNMT3A,
DPYSL3, GRHPR, EXTL3, DCST2, NOX4, WDR11, CERS2, SLC36A2, FHL1, EDA, GDF11, ZNF395, NDUFB2, LRRC41, ATRNL1, ASIC3, APC, ATAD5, SELENOM, CADPS, LIG1, KIFC3, KCNA7, ZDHHC4, KIF26B,
FAM168B, TP73, RFX5, PRSS8, CACNA1H, PRLH, CDC42EP5, RIPPLY3, HMGB2, MYLK3, ZNF251, GP1BA, ASB17, NDUFS7, SYAP1, ARSD, ZNF541, MSRB1, L3HYPDH, TRIM7, LGALS3BP, DCP1B, DBNDD1, SCNM1, C22orf15,
SLC9A5, PSPC1, SAP130, PPM1H, SLC12A2, DMD, DDHD1, CHRM1, SUSD1, SHROOM2, MRPS30, RHCG, ACTG2, DERL3, CCDC87, KLHL27, LDB1, PRUNE1, LAMTOR5, MAP3K1, FAM131A, TMEM14C, LAMA3, CEP55, SHISA7,
NRGN, RNF26, JDP2, CEP128, DDAH2, DRC1, PACSIN3, ATP6V0D2, CELSR2, PPP2R5E, ACKR3, ASB12, HPDL, ASPSCR1, COA3, FAM47E, SPHK2, STC2, DNAH14, MXRA8, MEIG1, SIRAL1, KCNK17, GPR25, TAFA4,
FRAS1, HAS3, RNASEH2C, B3GALT2, CHTF18, PDGFRB, DPEP3, ZNF671, H3-3B, USP15, SLC41A1, RAB3D, CLTCL1, HECTD3, ATG16L2, SLC27A3, MPLKIP, DPH1, ZBTB4, UTP14C, GABRP, RBM23, NUDCD2, CST3, ATP5PO,
ZIC5, SCARA5, ISCA1, CERCAM, ZFP41, VMAC, AURKAIP1, SPSB4, LPL, TNNC1, EIF3K, PRSS21, NMU, FOXA1, GPR152, MAGEB18, TRMT61A, C8orf33, STAT5A, LCP2, GPR31, HES4, NHLH2, KIF19, MFSD12,
SFXN5, ADM, ARID5A, H2AJ, CDH20, ERGIC1, RASAL2, FIS1, MRPL46, ZNF879, STX2, SLC9C2, ZNF618, HSF4, NAT1, ZNF777, PCDHB5, PRTG, H1-2, LRFN4, TERF2IP, NUAK1, SLCO3A1, CDKL5, BTG2,
KCNE5, FAM50B, IRF7, HMCN1, GLB1L, MGA, IFITM10, PRRC2B, TLX1, NEURL1, MSRA, SORT1, RNF144B, RHBDF1, ADRA1A, TRMT2B, ATP1B3, NOS1AP, CFHR3, TAL1, SULT2B1, SIK1, MUC4, H2BC1, NUDT16L1,
HOXB2, TLR8, SLC26A9, ITGB2, ITIH2, ADO, CGRRF1, GLYCTK, CCDC166, IGF1, ALKAL1, TMEM168, MTIF2, EHMT2, C11orf42, AKIRIN1, C18orf63, DHRS4L2

Gene set: NB13
Link: https://depmap.org/portal/cell_line/ACH-002280
